# PUS1

Organism: Homo sapiens
Source: Enrichr library BioPlex 2017
Set type: proteins that physically interact with the named protein or belong to its complex
Resource: http://bioplex.hms.harvard.edu/

Genes (14):
MRPS11, OXLD1, YBEY, TUFM, GATC, TSFM, MRPL12, USP47, THUMPD3, PCDHB11, THUMPD1, ATP5F1D, TRPV5, HSPD1
